GO term: ubiquitin-ubiquitin ligase activity
Species: Xenopus laevis
Database: Gene Ontology annotations
Description: Isoenergetic transfer of ubiquitin from one protein to an existing ubiquitin chain via the reaction X-ubiquitin + Y-ubiquitin = Y-ubiquitin-ubiquitin + X, where both the X-ubiquitin and Y-ubiquitin-ubiquitin linkages are thioester bonds between the C-terminal glycine of ubiquitin and a sulfhydryl side group of a cysteine residue.
Identifier: GO:0034450
Synonyms: E4
Parent terms: is a ubiquitin protein ligase activity
Aspect: molecular function
Evidence codes: IEA electronic annotation

Genes annotated directly (3):
- ube4b.L (ubiquitination factor E4B L homeolog): enables, IEA
- ube4a.S (ubiquitination factor E4A S homeolog): enables, IEA
- ube4a.L (ubiquitination factor E4A L homeolog): enables, IEA
